PMC7553275-ppat.1008851.s008.xlsx-DWN HS Genes overlap-Unique To Jejunum MAP3K14
Homo sapiens, Enrichr library Rummagene kinases

Study: PMC7553275
Set type: gene sets mined from supplementary tables of open-access papers
Resource: https://rummagene.com/

Genes (135):
- NEURL4 (neuralized E3 ubiquitin protein ligase 4)
- MTRES1 (mitochondrial transcription rescue factor 1)
- NUTM1 (NUT midline carcinoma family member 1)
- ZMYND15 (zinc finger MYND-type containing 15)
- MRPS33 (mitochondrial ribosomal protein S33)
- ZDHHC14 (zDHHC palmitoyltransferase 14)
- CUL5 (cullin 5)
- TONSL (tonsoku like, DNA repair protein)
- WWC1 (WW and C2 domain containing 1)
- MINK1 (misshapen like kinase 1)
- ABCB10 (ATP binding cassette subfamily B member 10)
- CCN4 (cellular communication network factor 4)
- CFAP410 (cilia and flagella associated protein 410)
- HENMT1 (HEN methyltransferase 1)
- IRAK4 (interleukin 1 receptor associated kinase 4)
- ELP1 (elongator acetyltransferase complex subunit 1)
- ENTPD6 (ectonucleoside triphosphate diphosphohydrolase 6)
- TRIM65 (tripartite motif containing 65)
- TOPBP1 (DNA topoisomerase II binding protein 1)
- DGKZ (diacylglycerol kinase zeta)
- MTOR (mechanistic target of rapamycin kinase)
- AIMP2 (aminoacyl tRNA synthetase complex interacting multifunctional protein 2)
- TSC2 (TSC complex subunit 2)
- C2CD4D (C2 calcium dependent domain containing 4D)
- SGK1 (serum/glucocorticoid regulated kinase 1)
- VAC14 (VAC14 component of PIKFYVE complex)
- AGAP1 (ArfGAP with GTPase domain, ankyrin repeat and PH domain 1)
- SLC25A34 (solute carrier family 25 member 34)
- SACK1E (scaffolding CK1 anchoring protein E)
- ZFP62 (ZFP62 zinc finger protein)
- SDC3 (syndecan 3)
- IFTAP (intraflagellar transport associated protein)
- POP1 (POP1 ribonuclease P/MRP subunit)
- SLC10A1 (solute carrier family 10 member 1)
- KAT14 (lysine acetyltransferase 14)
- COG8 (component of oligomeric golgi complex 8)
- SLC35E2B (solute carrier family 35 member E2B)
- STEAP1B (STEAP family member 1B)
- EPHA10 (EPH receptor A10)
- ANKZF1 (ankyrin repeat and zinc finger peptidyl tRNA hydrolase 1)
- FBXL19 (F-box and leucine rich repeat protein 19)
- CCT2 (chaperonin containing TCP1 subunit 2)
- DNAH3 (dynein axonemal heavy chain 3)
- SEC11C (SEC11 homolog C, signal peptidase complex subunit)
- FAM151A (family with sequence similarity 151 member A)
- RSKR (ribosomal protein S6 kinase related)
- FHIP2B (FHF complex subunit HOOK interacting protein 2B)
- EEF1B2 (eukaryotic translation elongation factor 1 beta 2)
- PTK2B (protein tyrosine kinase 2 beta)
- SGSM1 (small G protein signaling modulator 1)
- SMIM30 (small integral membrane protein 30)
- FBXW12 (F-box and WD repeat domain containing 12)
- INTS1 (integrator complex subunit 1)
- TXNDC5 (thioredoxin domain containing 5)
- FASTKD5 (FASTK mitochondrial RNA regulator 5)
- UGT1A8 (UDP glucuronosyltransferase family 1 member A8)
- SLFN12 (schlafen family member 12)
- PRDM16 (PR/SET domain 16)
- BOP1 (BOP1 ribosomal biogenesis factor)
- PACS2 (phosphofurin acidic cluster sorting protein 2)
- BPHL (biphenyl hydrolase like)
- LXN (latexin)
- EPHB6 (EPH receptor B6)
- PTPN3 (protein tyrosine phosphatase non-receptor type 3)
- TUBA1B (tubulin alpha 1b)
- ACY1 (aminoacylase 1)
- SLFN12L (schlafen family member 12 like)
- ZNF334 (zinc finger protein 334)
- AFG3L2 (AFG3 like matrix AAA peptidase subunit 2)
- MPIG6B (megakaryocyte and platelet inhibitory receptor G6b)
- NUAK1 (NUAK family kinase 1)
- UGT1A10 (UDP glucuronosyltransferase family 1 member A10)
- PEX12 (peroxisomal biogenesis factor 12)
- PIP4K2B (phosphatidylinositol-5-phosphate 4-kinase type 2 beta)
- UGT1A9 (UDP glucuronosyltransferase family 1 member A9)
- STEAP1 (STEAP family member 1)
- DAGLA (diacylglycerol lipase alpha)
- TCHP (trichoplein keratin filament binding)
- LRRC71 (leucine rich repeat containing 71)
- INTS13 (integrator complex subunit 13)
- POLRMT (RNA polymerase mitochondrial)
- WSCD1 (WSC domain sialate O sulfotransferase 1)
- RASSF10 (Ras association domain family member 10)
- PATZ1 (POZ/BTB and AT hook containing zinc finger 1)
- PPP1R9B (protein phosphatase 1 regulatory subunit 9B)
- THNSL1 (threonine synthase like 1)
- GRAMD4 (GRAM domain containing 4)
- DNAAF5 (dynein axonemal assembly factor 5)
- NPR2 (natriuretic peptide receptor 2)
- UNC13B (unc-13 homolog B)
- PRR12 (proline rich 12)
- TIMM21 (translocase of inner mitochondrial membrane 21)
- DRC3 (dynein regulatory complex subunit 3)
- LTK (leukocyte receptor tyrosine kinase)
- FGFR3 (fibroblast growth factor receptor 3)
- FAM168B (family with sequence similarity 168 member B)
- IKBKG (inhibitor of nuclear factor kappa B kinase regulatory subunit gamma)
- POMGNT1 (protein O-linked mannose N-acetylglucosaminyltransferase 1 (beta 1,2-))
- ZNF488 (zinc finger protein 488)
- HCN4 (hyperpolarization activated cyclic nucleotide gated potassium channel 4)
- PNRC2 (proline rich nuclear receptor coactivator 2)
- RIOX2 (ribosomal oxygenase 2)
- AFAP1L2 (actin filament associated protein 1 like 2)
- GAS2L1 (growth arrest specific 2 like 1)
- PLK1 (polo like kinase 1)
- PIGP (phosphatidylinositol glycan anchor biosynthesis class P)
- PI4KA (phosphatidylinositol 4-kinase alpha)
- SLC35E2A (solute carrier family 35 member E2A (pseudogene))
- HYLS1 (HYLS1 centriolar and ciliogenesis associated)
- AADAC (arylacetamide deacetylase)
- ANKS6 (ankyrin repeat and sterile alpha motif domain containing 6)
- FZD7 (frizzled class receptor 7)
- NADK (NAD kinase)
- SPTBN2 (spectrin beta, non-erythrocytic 2)
- ACACB (acetyl-CoA carboxylase beta)
- FHOD1 (formin homology 2 domain containing 1)
- MCF2L (MCF.2 cell line derived transforming sequence like)
- BSCL2 (BSCL2 lipid droplet biogenesis associated, seipin)
- PSMD7 (proteasome 26S subunit, non-ATPase 7)
- APBA1 (amyloid beta precursor protein binding family A member 1)
- EDC4 (enhancer of mRNA decapping 4)
- RNF31 (ring finger protein 31)
- POMT2 (protein O-mannosyltransferase 2)
- OMA1 (OMA1 zinc metallopeptidase)
- RECQL4 (RecQ like helicase 4)
- VDAC3 (voltage dependent anion channel 3)
- RCOR2 (REST corepressor 2)
- SENP3 (SUMO specific peptidase 3)
- ABCD1 (ATP binding cassette subfamily D member 1)
- SIX5 (SIX homeobox 5)
- EBAG9 (estrogen receptor binding site associated antigen 9)
- LZTR1 (leucine zipper like post translational regulator 1)
- TRIP11 (thyroid hormone receptor interactor 11)
- UGT1A7 (UDP glucuronosyltransferase family 1 member A7)
- COL5A2 (collagen type V alpha 2 chain)
